Disease: focal segmental glomerulosclerosis 9
Species: Drosophila melanogaster
Database: Alliance of Genome Resources disease annotations
Description: A focal segmental glomerulosclerosis that has material basis in an autosomal recessive mutation of the CRB2 gene on chromosome 9q33.3.
Identifier: DOID:0111134
Synonyms: FSGS9
Parent terms: is a autosomal recessive disease; is a focal segmental glomerulosclerosis
Evidence codes: IEA electronic annotation

Associated genes (1):
- crb (crumbs): implicated via orthology, IEA based on CRB2 (Hsa)
